frontometaphyseal dysplasia
Caenorhabditis elegans, Alliance of Genome Resources disease annotations

An otopalatodigital syndrome spectrum disorder characterized by abnormal ossification and skeletal patterning of the axial and appendicular skeleton, facial dysmorphism, urogenital anomalies, and hearing loss.

Identifier: DOID:0111785
Synonyms: FMD
Parent terms: is a otopalatodigital syndrome spectrum disorder
Child terms with annotated genes: frontometaphyseal dysplasia 1 (1); frontometaphyseal dysplasia 2 (1)
Evidence codes: IEA electronic annotation

Associated genes (1):
- Y105C5A.24 (Protein kinase domain-containing protein): implicated via orthology, IEA based on MAP3K7 (Hsa)

Further genes annotated to more specific terms (1):
fln-1
